Toll-like receptor (TLR)
Therapeutic Target Database, clinical trial target

Synonyms: Toll-like receptor

Drugs by highest clinical status
Phase 2: DPV-001 (modulator); BDB001 (agonist); IMO-8400 (antagonist)
Phase 1: IMO-9200 (antagonist)
Patented: PMID30280939-Compound-WO2009082440 (agonist); PMID30280939-Compound-US20179642901 (agonist); PMID30280939-Compound-WO2015150568 (agonist); PMID30280939-Compound-WO200606195 (agonist); PMID30280939-Compound-WO2005070959 (immune response agent); PMID30280939-Compound-WO2013148426 (agonist); PMID30280939-Compound-WO2013148427 (agonist); PMID30280939-Compound-WO2008009652 (agonist); PMID30280939-Compound-WO2015035128 (agonist); PMID30280939-Compound-US20170128558 (agonist); PMID30280939-Compound-WO2013119856 (agonist); PMID30280939-Compound-WO2015091734 (agonist)
Discontinued in Phase 2: ONO-4007 (modulator)
